# DCAMKL1

Organism: Homo sapiens
Source: Harmonizome dataset Kinase Library Serine Threonine Kinome Atlas
Set type: kinase
Association: substrate-kinase associations from high-thorughput phosphoproteomics data
Measurement: protein phosphorylation by PSPA

doublecortin-like kinase 1. This gene encodes a member of the protein kinase superfamily and the doublecortin family. The protein encoded by this gene contains two N-terminal doublecortin domains, which bind microtubules and regulate microtubule polymerization, a C-terminal serine/threonine protein kinase domain, which shows substantial homology to Ca2+/calmodulin-dependent protein kinase, and a serine/proline-rich domain in between the doublecortin and the protein kinase domains, which mediates multiple protein-protein interactions. The microtubule-polymerizing activity of the encoded protein is independent of its protein kinase activity. The encoded protein is involved in several different cellular processes, including neuronal migration, retrograde transport, neuronal apoptosis and neurogenesis. This gene is up-regulated by brain-derived neurotrophic factor and associated with memory and general cognitive abilities. Multiple transcript variants generated by two alternative promoter usage and alternative splicing have been reported, but the full-length nature and biological validity of some variants have not been defined. These variants encode different isoforms, which are differentially expressed and have different kinase activities.[provided by RefSeq, Sep 2010] (NCBI Entrez Gene Database, 9201)

Genes (100):
STK32C TRA2A PPP1R8 PDE3A ARHGEF17 ARHGEF18 SLC39A7 SCAF1 MACF1 ZBTB44 TERT BSN MKI67 CTDP1 OSBPL10 SETD2 CCDC86 INTS3 MTCL1 RASSF1 TBC1D4 UBE2O CDKN1A KIF27 LYST
TP53RK PAK3 RUNX2 RUNX3 TCF20 ALKBH5 ARHGAP19 PELI1 DUSP9 DUSP7 PHF14 UTP20 STAR MLLT3 TRIM17 PPARGC1A EMSY HEATR3 TOR4A BAHD1 TRPS1 SRSF3 SRSF2 SHC1 CEP170B
SAMSN1 CHERP APBB2 PFKP PFKM TBC1D10C RARA MAP3K11 RGS18 ZC3H13 NOP2 DST CARHSP1 BMPER DONSON RIN2 PYGO2 KLC2 HNRNPL PPHLN1 ILDR1 CDCA2 CDCA7 NCAPH2 APC
BRD1 KCNJ16 DGAT1 CDC25A RALA PPP1R3G POU5F1 PPP1R12A SETD1A BOD1L1 ZFC3H1 NOP56 SF1 ASH1L ATOSB SRRM2 RAP1B SKAP2 CLK2 CLK3 KIF4A PCF11 BAG6 RAP1GAP2 GIT2
